Organism: Mus musculus
Source: miEAA, GO Annotations indirect mature

microRNAs (30):
mmu-miR-106a-5p, mmu-miR-106b-5p, mmu-miR-124-3p, mmu-miR-1264-3p, mmu-miR-17-5p, mmu-miR-181a-5p, mmu-miR-1897-5p, mmu-miR-19b-3p, mmu-miR-203-3p, mmu-miR-20a-5p, mmu-miR-20b-5p, mmu-miR-223-3p, mmu-miR-26a-5p, mmu-miR-297a-5p, mmu-miR-301b-3p, mmu-miR-324-3p, mmu-miR-340-5p, mmu-miR-365-3p, mmu-miR-381-3p, mmu-miR-3969, mmu-miR-466d-5p, mmu-miR-466i-5p, mmu-miR-466k, mmu-miR-466l-5p, mmu-miR-5101,
mmu-miR-5126, mmu-miR-539-3p, mmu-miR-664-3p, mmu-miR-669f-3p, mmu-miR-93-5p

microRNA set: negative regulation of potassium ion transmembrane transport (GO:1901380)
